retina (part 3 of 5)
Danio rerio, Alliance of Genome Resources curated wild-type expression

Multi-tissue structure that contains the retinal neural layer and the retinal pigmented epithelium, and develops from the optic cup.

Identifier: ZFA:0000152
Synonyms: retinas
Parent terms: is a anatomical entity; is a multi-tissue structure; part of posterior segment eye
Child terms with annotated genes: retinal neural layer (1058); retinal pigmented epithelium (107); ciliary marginal zone (185)
Aspect: zebrafish anatomy
Further genes annotated only to more specific terms: 521

Genes expressed here, continued:
- igsf9b: (Hatching:Long-pec, RNA in situ); (Pharyngula:Prim-15, RNA in situ); 2 more
- ikzf1: (Pharyngula:High-pec, RNA in situ); (Hatching:Long-pec, RNA in situ)
- il10: (Larval:Days 21-29, RT-PCR) PMID:36120571
- il11a: (Adult, RT-PCR) PMID:37293546
- il1b: (Larval:Days 21-29, RT-PCR) PMID:36120571
- ildr2b: (Hatching:Long-pec, RNA in situ); (Pharyngula:Prim-15, RNA in situ); 2 more
- im:5080974: (Hatching:Long-pec, RNA in situ); (Pharyngula:High-pec, RNA in situ)
- im:6911381: (Hatching:Long-pec, RNA in situ); (Pharyngula:Prim-25, RNA in situ); 2 more
- im:6912512: (Pharyngula:Prim-15, RNA in situ); (Hatching:Long-pec, RNA in situ); 2 more
- im:7136112: (Hatching:Long-pec, RNA in situ); (Pharyngula:High-pec, RNA in situ)
- im:7136316: (Pharyngula:Prim-25, RNA in situ); (Pharyngula:Prim-15, RNA in situ)
- im:7136505: (Hatching:Long-pec, RNA in situ); (Pharyngula:High-pec, RNA in situ)
- im:7137116: (Pharyngula:High-pec, RNA in situ); (Pharyngula:Prim-25, RNA in situ); 2 more
- im:7137180: (Pharyngula:High-pec, RNA in situ); (Hatching:Long-pec, RNA in situ); 2 more
- im:7137339: (Hatching:Long-pec, RNA in situ); (Pharyngula:High-pec, RNA in situ)
- im:7138882: (Pharyngula:High-pec, RNA in situ); (Hatching:Long-pec, RNA in situ)
- im:7140827: (Hatching:Long-pec, RNA in situ); (Pharyngula:Prim-15, RNA in situ); 2 more
- im:7141212: (Pharyngula:Prim-15, RNA in situ); (Pharyngula:Prim-25, RNA in situ); 2 more
- im:7142864: (Pharyngula:High-pec, RNA in situ); (Hatching:Long-pec, RNA in situ)
- im:7145044 (im:7145044): (Pharyngula:Prim-25, RNA in situ); (Pharyngula:High-pec, RNA in situ); 2 more
- im:7151712: (Pharyngula:High-pec, RNA in situ); (Hatching:Long-pec, RNA in situ)
- im:7152092: (Hatching:Long-pec, RNA in situ); (Pharyngula:High-pec, RNA in situ)
- im:7152348: (Pharyngula:High-pec, RNA in situ); (Pharyngula:Prim-15, RNA in situ); 2 more
- im:7155004: (Pharyngula:Prim-15, RNA in situ); (Hatching:Long-pec, RNA in situ); 2 more
- im:7156792: (Hatching:Long-pec, RNA in situ); (Pharyngula:High-pec, RNA in situ)
- im:7159184: (Pharyngula:High-pec, RNA in situ); (Pharyngula:Prim-25, RNA in situ); 2 more
- im:7160065: (Larval:Day 5, RNA in situ)
- im:7160147: (Pharyngula:Prim-15, RNA in situ); (Hatching:Long-pec, RNA in situ); 2 more
- im:7160636: (Hatching:Long-pec, RNA in situ); (Pharyngula:High-pec, RNA in situ)
- impa2: (Pharyngula:Prim-25, RNA in situ); (Pharyngula:Prim-15, RNA in situ)
- impdh1a (inosine monophosphate dehydrogenase 1a): (Adult, RT-PCR) PMID:34813793; (Adult, western) PMID:34813793; 1 more
- impdh1b: (Adult, RT-PCR) PMID:34813793; (Pharyngula:High-pec, RNA in situ); 1 more
- impdh2: (Adult, RT-PCR) PMID:34813793; (Pharyngula:Prim-25, RNA in situ); 1 more
- inaa: (Hatching:Long-pec, immunohistochemistry) PMID:27159642
- insm1a: (Pharyngula:Prim-25, RNA in situ) PMID:23747542; (Hatching:Long-pec, RNA in situ) PMID:23747542; 4 more
- ip6k2a: (Hatching:Long-pec, RNA in situ); (Pharyngula:High-pec, RNA in situ); 1 more
- ipo5: (Pharyngula:Prim-15, RNA in situ); (Hatching:Long-pec, RNA in situ); 2 more
- ipo9: (Pharyngula:High-pec, RNA in situ); (Hatching:Long-pec, RNA in situ)
- iqgap3: (Hatching:Long-pec, RNA in situ) PMID:26286209
- irf1b: (Adult, RT-PCR) PMID:37293546
- irf4b: (Hatching:Long-pec, RNA in situ); (Pharyngula:High-pec, RNA in situ)
- irf9: (Adult, RT-PCR) PMID:37293546
- irx1a: (Pharyngula:Prim-15, RNA in situ) PMID:21046643; (Pharyngula:Prim-25, RNA in situ) PMID:21046643; 1 more
- irx2a: (Pharyngula:Prim-25, RNA in situ) PMID:21046643; (Pharyngula:Prim-15, RNA in situ) PMID:21046643; 3 more
- irx4a: (Hatching:Long-pec, RNA in situ); (Hatching:Long-pec, RNA in situ) PMID:21756345; 6 more
- irx7: (Pharyngula:High-pec, RNA in situ) PMID:22540019; (Pharyngula:Prim-25, RNA in situ) PMID:21756345; 3 more
- isl1a: (Hatching:Long-pec, RNA in situ); (Hatching:Long-pec, RNA in situ) PMID:15728672; 11 more
- isl2a: (Pharyngula:High-pec, RNA in situ); (Hatching:Long-pec, RNA in situ)
- isl2b: (Hatching:Long-pec, RNA in situ); (Pharyngula:High-pec, RNA in situ); 2 more
- itga2b: (Larval:Day 5, RT-PCR) PMID:35060996; (Larval:Day 5, western) PMID:35060996; 1 more
- itga5: (Pharyngula:Prim-15, RNA in situ) PMID:21555593
- itga6a: (Pharyngula:Prim-15, RNA in situ); (Pharyngula:Prim-25, RNA in situ); 2 more
- itgb1b: (Adult, RT-PCR) PMID:35060996; (Adult, western) PMID:35060996; 2 more
- itm2ca: (Larval:Day 5, RNA in situ)
- jpt2: (Hatching:Long-pec, RNA in situ); (Pharyngula:High-pec, RNA in situ)
- jun (Jun proto-oncogene, AP-1 transcription factor subunit): (Adult, RT-PCR) PMID:37293546
- junba: (Larval:Day 5, RNA in situ); (Pharyngula:High-pec, RNA in situ); 4 more
- junbb: (Pharyngula:Prim-15, RNA in situ); (Adult, RT-PCR) PMID:37293546; 1 more
- jupa (junction plakoglobin a): (Hatching:Long-pec, RNA in situ); (Pharyngula:High-pec, RNA in situ)
- kars1: (Pharyngula:Prim-25, RNA in situ); (Hatching:Long-pec, RNA in situ); 2 more
- kcnd3: (Hatching:Long-pec, RNA in situ); (Pharyngula:High-pec, RNA in situ)
- kcnip3a: (Larval:Day 5, RNA in situ)
- kcnip3b: (Pharyngula:High-pec, RNA in situ); (Hatching:Long-pec, RNA in situ)
- kcnj10b: (Larval:Day 5, RNA in situ) PMID:23471908
- kcnj21: (Larval:Protruding-mouth, RNA in situ) PMID:34558132
- kctd12.1 (potassium channel tetramerization domain containing 12, tandem duplicate 1): (Larval:Day 4, immunohistochemistry) PMID:17592620
- kctd13: (Hatching:Long-pec, RNA in situ) PMID:22596160; (Larval:Day 5, RNA in situ) PMID:22596160; 2 more
- kctd15a: (Pharyngula:High-pec, RNA in situ); (Hatching:Long-pec, RNA in situ); 1 more
- kdm5bb: (Hatching:Long-pec, RNA in situ); (Pharyngula:High-pec, RNA in situ)
- kdm7aa: (Hatching:Long-pec, RNA in situ); (Pharyngula:High-pec, RNA in situ)
- kdrl: (Larval:Day 5, RT-PCR) PMID:35060996
- khdrbs1a: (Larval:Protruding-mouth, RNA in situ); (Larval:Day 5, RNA in situ)
- khdrbs1b: (Larval:Protruding-mouth, RNA in situ); (Hatching:Long-pec, RNA in situ); 1 more
- khdrbs3: (Larval:Protruding-mouth, RNA in situ) PMID:29354154
- kidins220b: (Pharyngula:Prim-15, RNA in situ) PMID:22609016
- kif15: (Hatching:Pec-fin, RNA in situ) PMID:25250533
- kif17: (Adult, western) PMID:18304522; (Larval:Protruding-mouth, immunohistochemistry) PMID:18304522
- kif20bb: (Pharyngula:Prim-15, RNA in situ); (Pharyngula:Prim-25, RNA in situ); 2 more
- kif3a: (Adult, western) PMID:19384852
- kif3b: (Adult, western) PMID:19384852
- kif5aa: (Hatching:Long-pec, RNA in situ); (Larval:Day 5, RNA in situ); 1 more
- kifbp: (Hatching:Long-pec, RNA in situ) PMID:20621975
- kita: (Pharyngula:Prim-25, RNA in situ); (Pharyngula:Prim-15, RNA in situ)
- klc1a: (Pharyngula:High-pec, RNA in situ); (Hatching:Long-pec, RNA in situ)
- klf17 (KLF transcription factor 17): (Adult, RT-PCR) PMID:20935637
- klf4: (Hatching:Long-pec, RNA in situ) PMID:21687630; (Larval:Day 4, RNA in situ) PMID:21687630; 1 more
- klf7b: (Pharyngula:High-pec, RNA in situ); (Pharyngula:Prim-25, RNA in situ); 2 more
- klf8: (Hatching:Long-pec, RNA in situ) PMID:25528982; (Pharyngula:Prim-15, RNA in situ) PMID:25528982; 1 more
- kmt2a: (Hatching:Long-pec, RNA in situ) PMID:21784840
- krcp: (Larval:Protruding-mouth, RNA in situ) PMID:25059688
- ktn1: (Pharyngula:High-pec, RNA in situ); (Hatching:Long-pec, RNA in situ)
- lama1: (Larval:Protruding-mouth, RNA in situ) PMID:16973147; (Hatching:Long-pec, RNA in situ) PMID:16973147
- lamb1a: (Hatching:Long-pec, RNA in situ) PMID:17525174
- lamc1: (Hatching:Long-pec, RNA in situ) PMID:17525174
- lap3: (Pharyngula:Prim-15, RNA in situ); (Pharyngula:High-pec, RNA in situ); 2 more
- laptm4b: (Adult, cDNA clone) PMID:16379021; (Larval:Day 5, RNA in situ)
- large1: (Pharyngula:Prim-15, RNA in situ) PMID:18632251
- lars1b: (Hatching:Long-pec, RNA in situ); (Pharyngula:High-pec, RNA in situ); 2 more
- lbr: (Pharyngula:Prim-25, RNA in situ); (Pharyngula:High-pec, RNA in situ); 2 more
- lcp1: (Hatching:Long-pec, RNA in situ) PMID:28724755; (Hatching:Pec-fin, RNA in situ) PMID:28724755; 4 more
- ldlrap1a (low density lipoprotein receptor adaptor protein 1a): (Pharyngula:Prim-15, RNA in situ); (Pharyngula:Prim-25, RNA in situ)
- lef1: (Pharyngula:Prim-25, RNA in situ) PMID:28926578
- lfng: (Pharyngula:High-pec, RNA in situ); (Hatching:Long-pec, RNA in situ)
- lgals3bp.1: (Larval:Protruding-mouth, RNA in situ) PMID:36285351
- lhx2b: (Pharyngula:Prim-15, RNA in situ) PMID:16226737
- lhx3: (Pharyngula:Prim-15, RNA in situ); (Pharyngula:Prim-15, RNA in situ) PMID:15728672; 1 more
- lhx9: (Larval:Day 5, RNA in situ) PMID:33579692; (Larval:Protruding-mouth, RNA in situ) PMID:33579692; 3 more
- lifrb: (Hatching:Long-pec, RNA in situ) PMID:18201692
- lima1a: (Hatching:Long-pec, RNA in situ); (Pharyngula:High-pec, RNA in situ)
- lin7a (lin-7 cell polarity scaffold A): (Larval:Day 5, RNA in situ)
- linc.thor: (Adult, RT-PCR) PMID:29245011
- llgl1 (LLGL scribble cell polarity complex component 1): (Pharyngula:Prim-15, immunohistochemistry) PMID:22492354
- llgl2 (LLGL scribble cell polarity complex component 2): (Larval:Day 5, immunohistochemistry) PMID:31015218; (Larval:Protruding-mouth, immunohistochemistry) PMID:31015218; 2 more
- llph: (Pharyngula:High-pec, RNA in situ); (Hatching:Long-pec, RNA in situ)
- lmbr1l: (Pharyngula:High-pec, RNA in situ); (Hatching:Long-pec, RNA in situ)
- lmna: (Hatching:Long-pec, RNA in situ) PMID:19800866; (Pharyngula:High-pec, RNA in situ); 1 more
- lmo1: (Pharyngula:Prim-25, RNA in situ); (Pharyngula:High-pec, RNA in situ); 2 more
- lmo4b: (Pharyngula:High-pec, RNA in situ); (Hatching:Long-pec, RNA in situ)
- lpin1a: (Hatching:Long-pec, immunohistochemistry) PMID:33456573
- lratd1: (Pharyngula:High-pec, RNA in situ); (Hatching:Long-pec, RNA in situ)
- lrp4: (Larval:Protruding-mouth, RNA in situ) PMID:30327840; (Hatching:Long-pec, RNA in situ) PMID:30327840
- lrpprc: (Hatching:Long-pec, RNA in situ); (Pharyngula:High-pec, RNA in situ)
- lrrc8aa: (Hatching:Long-pec, RNA in situ) PMID:31941702
- lrrc8ab: (Hatching:Long-pec, RNA in situ) PMID:31941702
- lrrfip1a (leucine rich repeat (in FLII) interacting protein 1a): (Larval:Day 5, RNA in situ)
- lrrn1: (Pharyngula:High-pec, RNA in situ); (Hatching:Long-pec, RNA in situ)
- lrrtm1: (Larval:Day 4, RNA in situ) PMID:19765300; (Hatching:Long-pec, RNA in situ) PMID:20935258; 3 more
- lrrtm2: (Hatching:Long-pec, RNA in situ) PMID:20935258; (Larval:Day 4, RNA in situ) PMID:19765300
- lrrtm4l1: (Larval:Day 4, RNA in situ) PMID:19765300; (Hatching:Long-pec, RNA in situ) PMID:20935258
- lrrtm4l2: (Hatching:Long-pec, RNA in situ) PMID:20935258; (Larval:Day 4, RNA in situ) PMID:19765300; 1 more
- lrtm2a: (Larval:Day 5, RNA in situ)
- ltv1: (Pharyngula:Prim-25, RNA in situ); (Pharyngula:Prim-15, RNA in situ); 2 more
- lypc: (Hatching:Long-pec, RNA in situ) PMID:26278158; (Larval:Day 5, RNA in situ) PMID:26278158; 2 more
- lypd6: (Hatching:Long-pec, RNA in situ); (Pharyngula:High-pec, RNA in situ); 2 more
- m17: (Hatching:Long-pec, RNA in situ) PMID:18201692; (Larval:Protruding-mouth, RNA in situ) PMID:18201692
- m6pr: (Larval:Protruding-mouth, RNA in situ) PMID:16411117; (Hatching:Long-pec, RNA in situ) PMID:16411117; 1 more
- mab21l1: (Larval:Protruding-mouth, RNA in situ) PMID:21061380; (Larval:Protruding-mouth, RNA in situ) PMID:33570754; 10 more
- mab21l2: (Pharyngula:Prim-25, RNA in situ); (Pharyngula:Prim-15, RNA in situ)
- macroh2a2: (Hatching:Long-pec, RNA in situ); (Pharyngula:High-pec, RNA in situ)
- mad2l1: (Hatching:Long-pec, RNA in situ); (Pharyngula:Prim-15, RNA in situ); 2 more
- mak: (Pharyngula:High-pec, RNA in situ); (Hatching:Long-pec, RNA in situ); 1 more
- map3k12: (Hatching:Long-pec, RNA in situ); (Pharyngula:High-pec, RNA in situ)
- map6a: (Hatching:Long-pec, RNA in situ); (Pharyngula:High-pec, RNA in situ); 2 more
- mapk1: (Larval:Day 5, RNA in situ)
- mapk14a: (Pharyngula:High-pec, RNA in situ) PMID:16774848
- mapk4: (Hatching:Long-pec, RNA in situ) PMID:16774848
- mapk7: (Hatching:Long-pec, RNA in situ) PMID:16774848
- mars1: (Hatching:Long-pec, RNA in situ) PMID:34872004; (Larval:Protruding-mouth, RNA in situ) PMID:34872004; 1 more
- matr3l1.2 (matrin 3-like 1.2): (Larval:Day 4, RNA in situ) PMID:30165106; (Larval:Protruding-mouth, RNA in situ) PMID:30165106; 1 more
- mb: (Larval:Day 5, RNA in situ) PMID:19378255; (Hatching:Long-pec, RNA in situ) PMID:19378255
- mbd3b: (Pharyngula:High-pec, RNA in situ); (Hatching:Long-pec, RNA in situ)
- mbd4: (Adult, RT-PCR) PMID:22262907
- mboat2b: (Pharyngula:High-pec, RNA in situ); (Hatching:Long-pec, RNA in situ)
- mcl1a (MCL1 apoptosis regulator, BCL2 family member a): (Larval:Day 5, RT-PCR) PMID:39765914
- mcm4: (Pharyngula:Prim-25, RNA in situ); (Pharyngula:Prim-15, RNA in situ); 2 more
- mcm5: (Hatching:Long-pec, RNA in situ) PMID:16582438; (Pharyngula:Prim-25, RNA in situ) PMID:16339308
- mcmbp: (Hatching:Long-pec, RNA in situ); (Pharyngula:High-pec, RNA in situ)
- mcoln1a: (Hatching:Long-pec, RNA in situ) PMID:23585356; (Larval:Protruding-mouth, RNA in situ) PMID:23585356; 1 more
- mcu (mitochondrial calcium uniporter): (Adult, western) PMID:32994451
- mdh1aa: (Hatching:Long-pec, RNA in situ); (Pharyngula:High-pec, RNA in situ)
- mdka: (Pharyngula:Prim-15, RNA in situ) PMID:19263476; (Hatching:Long-pec, RNA in situ) PMID:19263476; 1 more
- mdkb: (Hatching:Long-pec, RNA in situ) PMID:19263476
- me2: (Hatching:Long-pec, RNA in situ); (Pharyngula:High-pec, RNA in situ)
- med24: (Larval:Protruding-mouth, RNA in situ) PMID:16396911
- meis1b: (Pharyngula:Prim-25, RNA in situ); (Hatching:Long-pec, RNA in situ); 5 more
- meis2a: (Hatching:Long-pec, RNA in situ) PMID:23559552; (Hatching:Long-pec, RNA in situ) PMID:18216175; 1 more
- meis2b: (Pharyngula:Prim-15, RNA in situ) PMID:18216175; (Pharyngula:High-pec, RNA in situ); 2 more
- men1: (Hatching:Long-pec, RNA in situ) PMID:10818209
- metap1: (Pharyngula:High-pec, RNA in situ); (Hatching:Long-pec, RNA in situ)
- metrn: (Larval:Day 6, RNA in situ) PMID:34793438
- mex3a: (Larval:Protruding-mouth, RNA in situ) PMID:25059688
- mfap4.1 (microfibril associated protein 4, tandem duplicate 1): (Larval:Protruding-mouth, RNA in situ) PMID:30205037
- mgp: (Larval:Days 14-20, RNA in situ) PMID:16458082
- mibp: (Pharyngula:High-pec, RNA in situ); (Hatching:Long-pec, RNA in situ)
- mical3a: (Hatching:Long-pec, RNA in situ) PMID:21035094; (Larval:Protruding-mouth, RNA in situ) PMID:21035094
- mid1ip1l: (Hatching:Long-pec, RNA in situ); (Pharyngula:Prim-25, RNA in situ); 3 more
- midn: (Pharyngula:Prim-15, RNA in situ); (Pharyngula:Prim-25, RNA in situ); 2 more
- mien1: (Pharyngula:Prim-15, RNA in situ); (Pharyngula:Prim-25, RNA in situ); 2 more
- mif: (Larval:Protruding-mouth, RNA in situ) PMID:18068224; (Larval:Protruding-mouth, RNA in situ) PMID:22210003; 2 more
- mir214a: (Larval:Days 14-20, RNA in situ) PMID:29487295; (Larval:Days 7-13, RNA in situ) PMID:29487295
- mir454a: (Larval:Day 5, RNA in situ) PMID:17711588
- mir9-5: (Larval:Protruding-mouth, RNA in situ) PMID:29518216
- mirlet7f: (Adult, RT-PCR) PMID:20935637
- mitfb: (Hatching:Pec-fin, RNA in situ) PMID:11543618
- mkrn1: (Hatching:Long-pec, RNA in situ); (Pharyngula:High-pec, RNA in situ); 1 more
- mllt11: (Pharyngula:High-pec, RNA in situ); (Hatching:Long-pec, RNA in situ)
- mllt3: (Larval:Protruding-mouth, RNA in situ) PMID:35429189; (Pharyngula:Prim-15, RNA in situ) PMID:35429189; 1 more
- mmp14b: (Pharyngula:Prim-15, RNA in situ) PMID:23326364
- mmp2: (Larval:Protruding-mouth, immunohistochemistry) PMID:23326364; (Pharyngula:Prim-15, immunohistochemistry) PMID:23326364; 4 more
- mns1: (Hatching:Long-pec, RNA in situ); (Pharyngula:High-pec, RNA in situ)
- mpc2b (mitochondrial pyruvate carrier 2b): (Pharyngula:High-pec, RNA in situ); (Hatching:Long-pec, RNA in situ)
- mpeg1.1: (Larval:Days 21-29, RT-PCR) PMID:36120571
- mpped2: (Hatching:Long-pec, RNA in situ); (Pharyngula:High-pec, RNA in situ)
- mpzl2b: (Pharyngula:High-pec, RNA in situ); (Hatching:Long-pec, RNA in situ)
- mrpl37: (Pharyngula:High-pec, RNA in situ); (Hatching:Long-pec, RNA in situ)
- mrps11: (Hatching:Long-pec, RNA in situ); (Pharyngula:High-pec, RNA in situ)
- mrps27: (Pharyngula:High-pec, RNA in situ); (Hatching:Long-pec, RNA in situ); 2 more
- msh2: (Pharyngula:Prim-25, RNA in situ); (Pharyngula:Prim-15, RNA in situ); 2 more
- msh6: (Hatching:Long-pec, RNA in situ); (Pharyngula:Prim-15, RNA in situ); 2 more
- msi1a: (Pharyngula:Prim-15, RNA in situ); (Pharyngula:High-pec, RNA in situ); 2 more
- msi1b: (Adult, cDNA clone) PMID:16379021
- msmo1: (Juvenile:Days 45-89, RNA in situ) PMID:32430393
- msna: (Pharyngula:Prim-15, RNA in situ); (Pharyngula:Prim-25, RNA in situ); 1 more
- msrb1a: (Adult, cDNA clone) PMID:16379021
- msx1a: (Pharyngula:Prim-15, RNA in situ); (Pharyngula:Prim-25, RNA in situ)
- msx3: (Hatching:Long-pec, RNA in situ) PMID:10415343
- mt-atp8: (Pharyngula:Prim-25, RNA in situ); (Pharyngula:Prim-15, RNA in situ); 2 more
- mt-nd2 (NADH dehydrogenase 2, mitochondrial): (Pharyngula:Prim-25, RNA in situ); (Pharyngula:Prim-15, RNA in situ)
- mt2: (Hatching:Long-pec, RNA in situ) PMID:15276328; (Larval:Protruding-mouth, RNA in situ) PMID:15276328; 3 more
- mtfr2: (Pharyngula:High-pec, RNA in situ); (Hatching:Long-pec, RNA in situ)
- mthfd1b: (Pharyngula:High-pec, RNA in situ); (Pharyngula:Prim-25, RNA in situ); 2 more
- mtmr1a: (Hatching:Long-pec, RNA in situ); (Pharyngula:High-pec, RNA in situ)
- mtr: (Pharyngula:Prim-25, RNA in situ); (Pharyngula:High-pec, RNA in situ); 2 more
- myb: (Pharyngula:Prim-15, RNA in situ); (Pharyngula:Prim-25, RNA in situ)
- mybbp1a: (Pharyngula:Prim-25, RNA in situ); (Pharyngula:Prim-15, RNA in situ); 2 more
- myca: (Adult, RT-PCR) PMID:20935637; (Pharyngula:Prim-25, RNA in situ); 8 more
- mycb: (Hatching:Long-pec, RNA in situ) PMID:17553562; (Larval:Protruding-mouth, RNA in situ) PMID:17553562; 1 more
- mycbp2: (Hatching:Long-pec, RNA in situ) PMID:15590740
- mych (myelocytomatosis oncogene homolog): (Hatching:Long-pec, RNA in situ) PMID:17553562; (Larval:Protruding-mouth, RNA in situ) PMID:17553562; 1 more
- mycla (MYCL proto-oncogene, bHLH transcription factor a): (Larval:Protruding-mouth, RNA in situ) PMID:17553562; (Hatching:Long-pec, RNA in situ) PMID:17553562
- myclb: (Hatching:Long-pec, RNA in situ) PMID:17553562; (Adult, RT-PCR) PMID:37293546; 1 more
- mycn: (Larval:Day 5, RNA in situ) PMID:34831364; (Hatching:Long-pec, RNA in situ) PMID:17553562; 2 more
- mydgf: (Adult, RT-PCR) PMID:40806387
- myh10: (Adult, western) PMID:19137585; (Hatching:Long-pec, immunohistochemistry) PMID:23665442
- myh14: (Larval:Protruding-mouth, RNA in situ) PMID:23665442; (Hatching:Long-pec, RNA in situ) PMID:23665442; 1 more
- mylipa: (Larval:Day 5, RNA in situ); (Hatching:Long-pec, RNA in situ); 1 more
- myo3a: (Adult, western) PMID:19137585
- myo5b: (Pharyngula:Prim-15, RNA in situ); (Pharyngula:Prim-25, RNA in situ); 2 more
- myo7aa: (Larval:Protruding-mouth, RNA in situ) PMID:39081296; (Larval:Day 4, RNA in situ) PMID:39081296; 2 more
- myt1la: (Adult, RT-PCR) PMID:25232846
- myt1lb: (Adult, RT-PCR) PMID:25232846
- naa10: (Hatching:Long-pec, RNA in situ); (Pharyngula:Prim-25, RNA in situ); 2 more
- naa80: (Hatching:Long-pec, RNA in situ) PMID:39384430
- nap1l1: (Hatching:Long-pec, RNA in situ); (Pharyngula:High-pec, RNA in situ)
- nap1l4a: (Pharyngula:High-pec, RNA in situ); (Hatching:Long-pec, RNA in situ)
- napba: (Hatching:Pec-fin, RNA in situ) PMID:23725763; (Hatching:Long-pec, RNA in situ) PMID:23725763
- napbb: (Hatching:Pec-fin, RNA in situ) PMID:23725763; (Hatching:Long-pec, RNA in situ) PMID:23725763
- nars1 (asparaginyl-tRNA synthetase 1): (Larval:Protruding-mouth, RNA in situ) PMID:34872004; (Hatching:Long-pec, RNA in situ) PMID:34872004; 1 more
- nasp: (Pharyngula:High-pec, RNA in situ); (Hatching:Long-pec, RNA in situ)
- nat10: (Pharyngula:High-pec, RNA in situ); (Hatching:Long-pec, RNA in situ)
- nav3: (Hatching:Long-pec, RNA in situ); (Pharyngula:High-pec, RNA in situ)
- nbeaa: (Pharyngula:High-pec, RNA in situ); (Hatching:Long-pec, RNA in situ)
- ncam1a (neural cell adhesion molecule 1a): (Pharyngula:Prim-15, RNA in situ); (Pharyngula:Prim-25, RNA in situ)
- ncam2b (neural cell adhesion molecule 2b): (Hatching:Pec-fin, immunohistochemistry) PMID:25490391
- ncapd2: (Pharyngula:High-pec, RNA in situ); (Hatching:Long-pec, RNA in situ)
- ncapg: (Pharyngula:Prim-15, RNA in situ); (Pharyngula:Prim-25, RNA in situ); 2 more
- ncor2: (Larval:Day 5, RNA in situ)
- ndfip1: (Pharyngula:High-pec, RNA in situ); (Hatching:Long-pec, RNA in situ)
- ndrg1a: (Hatching:Long-pec, RNA in situ) PMID:34665878; (Hatching:Long-pec, RNA in situ); 3 more
- ndrg1b: (Hatching:Long-pec, RNA in situ) PMID:34665878; (Hatching:Long-pec, RNA in situ); 5 more
- ndrg2: (Hatching:Long-pec, RNA in situ) PMID:34665878
- ndrg4: (Larval:Protruding-mouth, RNA in situ) PMID:18407257; (Hatching:Long-pec, RNA in situ) PMID:18407257
- ndufa2: (Pharyngula:Prim-15, RNA in situ); (Pharyngula:Prim-25, RNA in situ); 2 more
- ndufa7: (Pharyngula:High-pec, RNA in situ); (Hatching:Long-pec, RNA in situ)
- ndufa8 (NADH:ubiquinone oxidoreductase subunit A8): (Hatching:Long-pec, RNA in situ); (Pharyngula:Prim-15, RNA in situ); 2 more
- ndufa9a: (Hatching:Long-pec, RNA in situ); (Pharyngula:Prim-25, RNA in situ); 2 more
- ndufb11: (Pharyngula:High-pec, RNA in situ); (Hatching:Long-pec, RNA in situ); 2 more
- ndufb6: (Pharyngula:Prim-15, RNA in situ); (Hatching:Long-pec, RNA in situ); 2 more
- ndufs7: (Pharyngula:High-pec, RNA in situ); (Hatching:Long-pec, RNA in situ)
- ndufv2: (Pharyngula:Prim-25, RNA in situ); (Pharyngula:High-pec, RNA in situ); 2 more
- necab2: (Larval:Day 4, RNA in situ) PMID:35909444; (Hatching:Long-pec, RNA in situ) PMID:35909444
- nectin1a: (Pharyngula:Prim-25, RNA in situ) PMID:19097185; (Hatching:Long-pec, RNA in situ) PMID:19097185
- nectin1b: (Pharyngula:Prim-25, RNA in situ) PMID:19097185
- nedd9 (neural precursor cell expressed, developmentally down-regulated 9): (Pharyngula:Prim-15, RNA in situ) PMID:35034853
- nek1: (Hatching:Long-pec, RNA in situ) PMID:30165106; (Larval:Day 4, RNA in situ) PMID:30165106
- neo1a: (Hatching:Long-pec, RNA in situ); (Pharyngula:High-pec, RNA in situ)
- neurod1: (Pharyngula:Prim-25, RNA in situ) PMID:17206615; (Pharyngula:Prim-25, RNA in situ) PMID:9733104; 23 more
- neurod4: (Larval:Day 5, RNA in situ); (Larval:Protruding-mouth, RNA in situ); 5 more
- neurog1: (Pharyngula:High-pec, RNA in situ); (Hatching:Long-pec, RNA in situ)
- nfe2l2a: (Adult, RT-PCR) PMID:34445569
- nfil3 (nuclear factor, interleukin 3 regulated): (Hatching:Long-pec, RNA in situ) PMID:20854132
- nfil3-6: (Adult, cDNA clone) PMID:16379021; (Larval:Protruding-mouth, RNA in situ) PMID:20854132
- nfkb1: (Adult, RT-PCR) PMID:32034934
- nfkb2: (Adult, RT-PCR) PMID:32034934
- ngb: (Adult, western) PMID:23481873
- ngfb (nerve growth factor b (beta polypeptide)): (Adult, RT-PCR) PMID:29422031
- ngfra: (Hatching:Long-pec, RNA in situ) PMID:19041397
- nherf1a: (Pharyngula:High-pec, RNA in situ); (Hatching:Long-pec, RNA in situ)
- nhp2: (Hatching:Long-pec, RNA in situ); (Pharyngula:High-pec, RNA in situ); 2 more
- nhsl1a: (Pharyngula:High-pec, RNA in situ); (Hatching:Long-pec, RNA in situ)
- nifk (nucleolar protein interacting with the FHA domain of MKI67): (Pharyngula:High-pec, RNA in situ); (Hatching:Long-pec, RNA in situ); 2 more
- nip7: (Pharyngula:High-pec, RNA in situ); (Hatching:Long-pec, RNA in situ)
- nle1: (Pharyngula:High-pec, RNA in situ); (Pharyngula:Prim-25, RNA in situ); 2 more
- nlgn1: (Larval:Day 5, RNA in situ) PMID:20034102; (Larval:Protruding-mouth, RNA in situ) PMID:20034102
- nlgn2b: (Hatching:Long-pec, RNA in situ) PMID:20034102
- nlgn3b: (Larval:Protruding-mouth, RNA in situ) PMID:20034102; (Larval:Day 5, RNA in situ) PMID:20034102
- nlgn4xa: (Hatching:Long-pec, RNA in situ) PMID:20063411
- nme2a: (Pharyngula:High-pec, RNA in situ); (Hatching:Long-pec, RNA in situ); 2 more
- nme4: (Hatching:Long-pec, RNA in situ); (Pharyngula:High-pec, RNA in situ); 2 more
- nme5: (Pharyngula:Prim-25, RNA in situ); (Pharyngula:Prim-15, RNA in situ)
- nmnat2: (Pharyngula:High-pec, RNA in situ); (Hatching:Long-pec, RNA in situ)
- noc3l: (Pharyngula:Prim-15, RNA in situ); (Hatching:Long-pec, RNA in situ); 2 more
- noc4l: (Pharyngula:Prim-15, RNA in situ); (Pharyngula:Prim-25, RNA in situ)
- nog3: (Adult, RT-PCR) PMID:24752827
- nog5: (Adult, RT-PCR) PMID:24752827
- nolc1 (nucleolar and coiled-body phosphoprotein 1): (Hatching:Long-pec, RNA in situ) PMID:22295061
- nop14 (NOP14 nucleolar protein homolog (yeast)): (Pharyngula:High-pec, RNA in situ); (Hatching:Long-pec, RNA in situ); 2 more
- nop16: (Pharyngula:Prim-25, RNA in situ); (Pharyngula:Prim-15, RNA in situ); 2 more
- nop2: (Pharyngula:High-pec, RNA in situ); (Pharyngula:Prim-15, RNA in situ); 2 more
- nop58: (Hatching:Long-pec, RNA in situ); (Pharyngula:Prim-15, RNA in situ); 2 more
- notch1a: (Hatching:Long-pec, RNA in situ) PMID:26580854; (Pharyngula:Prim-15, RNA in situ) PMID:18506771; 5 more
- notch1b: (Pharyngula:Prim-25, RNA in situ); (Pharyngula:Prim-15, RNA in situ); 3 more
- notch2: (Adult, RT-PCR) PMID:16205622
- notch3: (Adult, RT-PCR) PMID:35672150
- nova2: (Hatching:Long-pec, RNA in situ); (Pharyngula:High-pec, RNA in situ)
- npb: (Pharyngula:High-pec, RNA in situ); (Hatching:Long-pec, RNA in situ)
- npdc1a: (Larval:Day 5, RNA in situ)
- npepps: (Pharyngula:Prim-25, RNA in situ); (Hatching:Long-pec, RNA in situ); 2 more
- nphp3: (Hatching:Long-pec, RNA in situ) PMID:35946311; (Larval:Day 4, RNA in situ) PMID:35946311
- npm1a: (Pharyngula:Prim-15, RNA in situ); (Pharyngula:Prim-25, RNA in situ); 2 more
- npm3: (Pharyngula:Prim-25, RNA in situ); (Pharyngula:Prim-15, RNA in situ)
- nptna: (Larval:Day 5, RNA in situ)
- nptnb: (Hatching:Long-pec, RNA in situ); (Pharyngula:High-pec, RNA in situ)
- nptx2b: (Adult, RNA in situ) PMID:20920793
- nr1d1: (Larval:Protruding-mouth, RNA in situ) PMID:10894777; (Larval:Protruding-mouth, RNA in situ); 6 more
- nr1d2a: (Pharyngula:High-pec, RNA in situ); (Hatching:Long-pec, RNA in situ) PMID:17997606; 4 more
- nr1d2b: (Larval:Protruding-mouth, RNA in situ); (Pharyngula:High-pec, RNA in situ); 3 more
- nr1d4a: (Larval:Day 5, RNA in situ)
- nr1d4b: (Hatching:Long-pec, RNA in situ); (Hatching:Long-pec, RNA in situ) PMID:17496157; 2 more
- nr2c2: (Hatching:Long-pec, RNA in situ); (Pharyngula:High-pec, RNA in situ)
- nr2e1: (Larval:Protruding-mouth, RNA in situ); (Larval:Protruding-mouth, RNA in situ) PMID:28813666; 5 more
- nr2e3: (Larval:Protruding-mouth, RNA in situ) PMID:25999792; (Larval:Protruding-mouth, RNA in situ); 9 more
- nr2f1b: (Adult, RT-PCR) PMID:29422031; (Hatching:Long-pec, RNA in situ) PMID:22836912; 1 more
- nr2f2: (Hatching:Long-pec, RNA in situ) PMID:22836912; (Pharyngula:Prim-15, RNA in situ) PMID:35034853; 4 more
- nr2f5 (nuclear receptor subfamily 2, group F, member 5): (Pharyngula:High-pec, RNA in situ); (Hatching:Long-pec, RNA in situ) PMID:22836912; 6 more
- nr2f6a: (Hatching:Long-pec, RNA in situ); (Pharyngula:High-pec, RNA in situ)
- nr2f6b: (Larval:Protruding-mouth, RNA in situ); (Larval:Protruding-mouth, RNA in situ) PMID:17997606; 1 more
- nr4a2a: (Hatching:Long-pec, RNA in situ) PMID:17024299; (Larval:Protruding-mouth, RNA in situ) PMID:18193022
- nr4a2b: (Larval:Day 5, RNA in situ); (Larval:Day 5, RNA in situ) PMID:18638558; 4 more
- nrf1: (Hatching:Long-pec, RNA in situ) PMID:9778497
- nrip1a: (Pharyngula:Prim-25, RNA in situ); (Pharyngula:Prim-15, RNA in situ)
- nrip1b: (Hatching:Long-pec, RNA in situ); (Pharyngula:High-pec, RNA in situ); 1 more
- nrl (neural retina leucine zipper): (Adult, RNA in situ) PMID:15759153
- nrp2b: (Hatching:Long-pec, RNA in situ); (Pharyngula:High-pec, RNA in situ)
- nrsn1: (Hatching:Long-pec, RNA in situ); (Pharyngula:High-pec, RNA in situ)
- nsfa: (Hatching:Long-pec, RNA in situ); (Pharyngula:High-pec, RNA in situ)
- ntf3: (Hatching:Long-pec, RNA in situ) PMID:29322524
- ntmt1: (Pharyngula:Prim-25, RNA in situ); (Pharyngula:Prim-15, RNA in situ)
- ntrk2a: (Larval:Day 6, RNA in situ) PMID:7781913
- ntrk2b: (Larval:Protruding-mouth, RNA in situ) PMID:30765816; (Larval:Day 6, RNA in situ) PMID:7781913
- ntrk3b: (Larval:Day 6, RNA in situ) PMID:7781913
- nusap1: (Hatching:Long-pec, RNA in situ); (Pharyngula:High-pec, RNA in situ)
- ofcc1: (Pharyngula:Prim-25, RNA in situ) PMID:25963169
- olfm2a: (Pharyngula:Prim-25, RNA in situ) PMID:18037275; (Hatching:Long-pec, RNA in situ); 1 more
- olig2 (oligodendrocyte lineage transcription factor 2): (Larval:Protruding-mouth, RNA in situ) PMID:33517449; (Hatching:Long-pec, RNA in situ) PMID:21148001; 1 more
- onecut1: (Larval:Protruding-mouth, RNA in situ) PMID:28813666; (Pharyngula:Prim-25, RNA in situ); 3 more
- onecut2: (Larval:Protruding-mouth, RNA in situ) PMID:28813666
- onecutl: (Larval:Protruding-mouth, RNA in situ) PMID:28813666; (Hatching:Long-pec, RNA in situ); 1 more
- opa1: (Adult, RT-PCR) PMID:30208422; (Adult, RT-PCR) PMID:30846767
- opn1lw1: (Larval:Day 4, RNA in situ) PMID:32169084; (Larval:Day 4, RNA in situ) PMID:17206615; 14 more
- opn1lw2: (Pharyngula:Prim-25, RNA in situ) PMID:15781894; (Larval:Protruding-mouth, RT-PCR) PMID:41828649; 10 more
